Organism: Saccharomyces cerevisiae S288C
Source: Gene Ontology annotations
Aspect: biological process
Evidence codes: IBA biological aspect of ancestor; IDA direct assay; IEA electronic annotation; IMP mutant phenotype

Genes annotated directly (5):
- CPA1 (carbamoyl-phosphate synthase (glutamine-hydrolyzing) CPA1): involved in, IDA PMID:206535
- CPA2 (carbamoyl-phosphate synthase (glutamine-hydrolyzing) CPA2): involved in, IDA PMID:206535
- URA10 (orotate phosphoribosyltransferase URA10): involved in, IEA; IBA
- URA4 (dihydroorotase): involved in, IMP PMID:2897615; IBA
- URA5 (orotate phosphoribosyltransferase URA5): involved in, IEA; IBA

Genes annotated directly: involved in, IEA (4):
URA1 URA6 URA7 URA8

Complexes and other annotated entities (1):
- Carbamoyl-phosphate synthase arginine-specific: involved in, IDA PMID:206535

Further genes annotated to more specific terms (13):
CDC21, CDC8, CDD1, DAS2, DCD1, DUT1, FCY1, FUR1, URA2, URA3, URH1, URK1, YNK1

GO term: pyrimidine nucleotide biosynthetic process
The chemical reactions and pathways resulting in the formation of a pyrimidine nucleotide, a compound consisting of nucleoside (a pyrimidine base linked to a deoxyribose or ribose sugar) esterified with a phosphate group at either the 3' or 5'-hydroxyl group of the sugar.
Identifier: GO:0006221
Synonyms: pyrimidine nucleotide anabolism; pyrimidine nucleotide biosynthesis; pyrimidine nucleotide formation; pyrimidine nucleotide synthesis
Parent terms: is a pyrimidine nucleotide metabolic process; is a nucleotide biosynthetic process; is a pyrimidine-containing compound biosynthetic process
Child terms with annotated genes: pyrimidine ribonucleotide biosynthetic process (16); pyrimidine deoxyribonucleotide biosynthetic process (4); pyrimidine nucleotide salvage (8)
